Organism: Homo sapiens
Source: GenCC gene-disease validity submissions

Genes (1):
- ZMYND11 (zinc finger MYND-type containing 11): strong (autosomal dominant, Ambry Genetics); strong (autosomal dominant, Labcorp Genetics (formerly Invitae)) PMID:25217958 PMID:25281490; strong (autosomal dominant, G2P) PMID:25217958 PMID:25281490; strong (autosomal dominant, PanelApp Australia) PMID:32097528 PMID:34216016; 1 more

Disease: intellectual developmental disorder, autosomal dominant 30, with speech delay and behavioral abnormalities
Identifier: MONDO:0014486
